# gamma DNA polymerase complex

Organism: Drosophila melanogaster
Source: Gene Ontology annotations
Aspect: cellular component
Evidence codes: IBA biological aspect of ancestor; IDA direct assay; IEA electronic annotation; IPI physical interaction

A DNA polymerase complex consisting of a large subunit, responsible for the catalytic activities, and a small accessory subunit. Functions in the replication and repair of mitochondrial DNA.

Genes annotated directly (2):
- PolG1 (DNA polymerase gamma subunit 1): part of, IDA PMID:10506144; IDA PMID:11294646; IDA PMID:15537632; IPI PMID:15537632; 5 more
- PolG2 (DNA polymerase gamma subunit 2): part of, IDA PMID:10506144; IDA PMID:11294646; IDA PMID:15537632; IPI PMID:15537632; 5 more

Identifier: GO:0005760
Parent terms: is a DNA polymerase complex; is a mitochondrial protein-containing complex; part of mitochondrial matrix
